# nutrient uptake: normal (spermine)

Organism: Saccharomyces cerevisiae S288C
Source: Saccharomyces Genome Database phenotype annotations

Genes whose perturbation gives this phenotype (1):
- TPO1 (polyamine transporter TPO1): null, classical genetics PMID:9920864; null, classical genetics, uptake activity of vacuolar membrane vesicles PMID:12562762

Parent terms: is a nutrient uptake: normal
